Leukoencephalopathy, Motor Delay, Spasticity, and Dysarthria Syndrome
Homo sapiens, Rat Genome Database disease ontology annotations

Identifier: DOID:9006620
Synonyms: LEMSPAD; LEMSPAD syndrome
Parent terms: is a Dysarthria; is a Leukoencephalopathies; is a Muscle Spasticity
Evidence codes: IAGP association of genotype and phenotype

Genes annotated directly (1):
- EIF2AK1 (eukaryotic translation initiation factor 2 alpha kinase 1): IAGP from ClinVar; IAGP from OMIM; IAGP from ClinVar PMID:25741868; 1 more
